GO term: negative regulation of fat cell differentiation
Species: Macaca mulatta
Database: Gene Ontology annotations
Description: Any process that stops, prevents, or reduces the frequency, rate or extent of adipocyte differentiation.
Identifier: GO:0045599
Synonyms: down regulation of fat cell differentiation; down-regulation of fat cell differentiation; downregulation of fat cell differentiation; negative regulation of adipocyte cell differentiation; negative regulation of adipocyte differentiation
Parent terms: is a negative regulation of cell differentiation; is a regulation of fat cell differentiation
Regulates: negatively regulates fat cell differentiation
Child terms with annotated genes: negative regulation of beige fat cell differentiation (1); negative regulation of brown fat cell differentiation (3)
Aspect: biological process
Evidence codes: IBA biological aspect of ancestor; IEA electronic annotation; ISS sequence or structural similarity

Genes annotated directly (4):
- GPER1 (G protein-coupled estrogen receptor 1): involved in, IEA; ISS
- TGFB1 (transforming growth factor beta 1): involved in, IEA; ISS
- ENPP1 (ectonucleotide pyrophosphatase/phosphodiesterase 1): involved in, IBA; IEA
- ADIPOQ (adiponectin, C1Q and collagen domain containing): involved in, IEA; IBA; ISS

Genes annotated directly: involved in, IEA (21):
RORA, FERMT2, GPS2, TRIO, SIRT1, CCN4, WWTR1, LRP3, TRIB3, PTGR3, TRIB2, BMP2, WNT10B, SIRT2, YAP1, SMAD3, ZFPM2, CCDC85B, WNT5A, ZFP36L2, E2F1

Further genes annotated to more specific terms (4):
- APPBP2 (amyloid beta precursor protein binding protein 2)
- FLCN (folliculin)
- SLC7A10 (solute carrier family 7 member 10)
- TRPV4 (transient receptor potential cation channel subfamily V member 4)
